Als- /Normal Astrocyte
Homo sapiens, Enrichr library Enrichr Users Contributed Lists 2020

Set type: gene lists contributed by users
Resource: https://maayanlab.cloud/Enrichr

Genes (171):
ACP1, ADAM18, ADAMTS5, ALDH1A3, ALG10, ALG10B, ALG5, ANKRD1, APMAP, APOC1, ARHGAP28, ARHGDIA, ASPH, ATP6V0A2, ATP6V0E1, ATP7B, BCCIP, BLOC1S1, BRF2, CACNA2D2, CARS2, CBX5, CD163, CD27, CD36,
CD40, CDKN1C, CENPI, CENPN, CHAF1A, CHD1L, CHD3, CISH, CKAP5, CLCN4, CLGN, CNOT6L, COG5, COL19A1, COL2A1, CSE1L, CTU2, CXCL14, DCBLD2, DIAPH3, DLG1, ECT2, EGFR, ELP6, EMC7,
ENHO, ESCO2, ESPL1, FAS, FBXO11, FBXO22, FDFT1, FGF2, FGFBP3, FUT4, GALT, GAS7, GNG4, GP2, GRIA4, GTPBP1, HAUS7, HBQ1, HFE, HLA-DOB, HNRNPUL1, HNRNPUL2, HPS3, IL11, JUN,
KIFC1, KLHL36, KRAS, LIFR, LMNB2, LRFN4, LUC7L3, MAGOHB, MCF2, MCFD2, MCM3, MDK, MED30, MIS18A, MKI67, MLF1, MMP1, MPP1, MRPL41, MRPL52, MTCL2, MTR, NAT9, NCAPH2, NNAT,
NPEPPS, NT5DC2, NUDT1, NUP85, OSTM1, PARL, PARP1, PASK, PAX8, PCBP2, PDS5B, POLR3A, PPM1L, PPP2R5E, PRKCB, PSMA3, RARA, RASSF2, RBBP9, RBFOX2, RBL1, REL, RFESD, RHEB, RHOJ,
SAE1, SAFB, SCAF4, SCARB1, SCARB2, SENP1, SEPHS1, SERPINE1, SF3A1, SFT2D1, SH3BP2, SH3BP5, SLC9A7, SMOX, SNAP25, SPSB1, SPSB3, SRSF1, ST3GAL3, STMN1, TADA2A, TAF15, TFG, TGFB2, THBS1,
TLR6, TMED10, TNFAIP6, TNFRSF10A, TNFRSF10B, TNFRSF10C, TNFRSF10D, TNFSF4, TONSL, TRAPPC10, TRIM36, U2SURP, UBQLN2, UCKL1, UGGT2, UROD, VAPA, VPS53, VTA1, WDR62, ZFP42
